GO term: UTP thiamine diphosphokinase activity
Species: Rattus norvegicus
Database: Gene Ontology annotations
Description: Catalysis of the reaction: UTP + thiamine = UMP + thiamine diphosphate.
Identifier: GO:0141200
Parent terms: is a diphosphotransferase activity
Aspect: molecular function
Evidence codes: IEA electronic annotation; ISO sequence orthology

Genes annotated directly (1):
- Tpk1 (thiamin pyrophosphokinase 1): enables, IEA; ISO
